microRNA set: NAD binding (GO:0051287)
Species: Mus musculus
Database: miEAA, GO Annotations indirect mature

microRNAs (14):
- mmu-miR-19b-3p
- mmu-miR-17-5p
- mmu-miR-449a-3p
- mmu-miR-466l-3p
- mmu-miR-301b-3p
- mmu-miR-7a-5p
- mmu-miR-181a-5p
- mmu-miR-103-3p
- mmu-miR-335-3p
- mmu-miR-149-5p
- mmu-miR-24-3p
- mmu-miR-324-3p
- mmu-miR-34b-3p
- mmu-miR-3473c
